PMC5189935-pmed.1002201.s013.xlsx-HR HER2- Deletion-7Q11 23 ERBB2
Homo sapiens, Enrichr library Rummagene kinases

Study: PMC5189935
Set type: gene sets mined from supplementary tables of open-access papers
Resource: https://rummagene.com/

Genes (58):
- GTF2IRD1 (GTF2I repeat domain containing 1)
- BAZ1B (bromodomain adjacent to zinc finger domain 1B)
- MDH2 (malate dehydrogenase 2)
- SSC4D (scavenger receptor cysteine rich family member with 4 domains)
- TYW1B (tRNA-yW synthesizing protein 1 homolog B)
- GALNT17 (polypeptide N-acetylgalactosaminyltransferase 17)
- NSUN5 (NOP2/Sun RNA methyltransferase 5)
- CLDN3 (claudin 3)
- STYXL1 (serine/threonine/tyrosine interacting like 1)
- TMEM270 (transmembrane protein 270)
- STX1A (syntaxin 1A)
- POR (cytochrome p450 oxidoreductase)
- AUTS2 (activator of transcription and developmental regulator AUTS2)
- CLIP2 (CAP-Gly domain containing linker protein 2)
- BCL7B (BAF chromatin remodeling complex subunit BCL7B)
- CCL26 (C-C motif chemokine ligand 26)
- NSUN5P2 (NSUN5 pseudogene 2)
- EIF4H (eukaryotic translation initiation factor 4H)
- SPDYE4 (speedy/RINGO cell cycle regulator family member E4)
- NCF1C (neutrophil cytosolic factor 1C (pseudogene))
- TYW1 (tRNA-yW synthesizing protein 1 homolog)
- LIMK1 (LIM domain kinase 1)
- RHBDD2 (rhomboid domain containing 2)
- NCF1B (neutrophil cytosolic factor 1B (pseudogene))
- POM121C (POM121 transmembrane nucleoporin C)
- RFC2 (replication factor C subunit 2)
- ABHD11 (abhydrolase domain containing 11)
- YWHAG (tyrosine 3-monooxygenase/tryptophan 5-monooxygenase activation protein gamma)
- SRRM3 (serine/arginine repetitive matrix 3)
- UPK3B (uroplakin 3B)
- FKBP6 (FKBP prolyl isomerase family member 6 (inactive))
- POM121 (POM121 transmembrane nucleoporin)
- TRIM50 (tripartite motif containing 50)
- CCL24 (C-C motif chemokine ligand 24)
- TBL2 (transducin beta like 2)
- VPS37D (VPS37D subunit of ESCRT-I)
- TMEM120A (transmembrane protein 120A)
- METTL27 (methyltransferase like 27)
- BUD23 (BUD23 rRNA methyltransferase and ribosome maturation factor)
- CASTOR2 (cytosolic arginine sensor for mTORC1 subunit 2)
- RCC1L (RCC1 like)
- POM121B (POM121 transmembrane nucleoporin B (pseudogene))
- CLDN4 (claudin 4)
- DTX2 (deltex E3 ubiquitin ligase 2)
- GTF2IRD2B (GTF2I repeat domain containing 2B)
- LAT2 (linker for activation of T cells family member 2)
- DNAJC30 (DnaJ heat shock protein family (Hsp40) member C30)
- ZP3 (zona pellucida glycoprotein 3)
- HIP1 (huntingtin interacting protein 1)
- GTF2I (general transcription factor IIi)
- HSPB1 (heat shock protein family B (small) member 1)
- CASTOR3P (CASTOR family member 3, pseudogene)
- CALN1 (calneuron 1)
- MLXIPL (MLX interacting protein like)
- ELN (elastin)
- GTF2IRD2 (GTF2I repeat domain containing 2)
- NCF1 (neutrophil cytosolic factor 1)
- FZD9 (frizzled class receptor 9)
